# Esophageal cancer

Organism: Homo sapiens
Source: miEAA, MNDR precursor

microRNAs (488):
hsa-let-7a-1, hsa-let-7a-2, hsa-let-7a-3, hsa-let-7b, hsa-let-7c, hsa-let-7d, hsa-let-7e, hsa-let-7f-1, hsa-let-7f-2, hsa-let-7g, hsa-let-7i, hsa-mir-1-1, hsa-mir-1-2, hsa-mir-100, hsa-mir-101-1, hsa-mir-101-2, hsa-mir-103a-1, hsa-mir-103a-2, hsa-mir-103b-1, hsa-mir-103b-2, hsa-mir-105-1, hsa-mir-105-2, hsa-mir-106a, hsa-mir-106b, hsa-mir-107,
hsa-mir-10a, hsa-mir-10b, hsa-mir-1179, hsa-mir-1183, hsa-mir-1207, hsa-mir-122, hsa-mir-1224, hsa-mir-1227, hsa-mir-1228, hsa-mir-1229, hsa-mir-1233-1, hsa-mir-1233-2, hsa-mir-1234, hsa-mir-124-1, hsa-mir-124-2, hsa-mir-124-3, hsa-mir-1245a, hsa-mir-1245b, hsa-mir-1246, hsa-mir-1249, hsa-mir-1256, hsa-mir-1258, hsa-mir-125a, hsa-mir-125b-1, hsa-mir-125b-2,
hsa-mir-126, hsa-mir-1266, hsa-mir-127, hsa-mir-1271, hsa-mir-1275, hsa-mir-128-1, hsa-mir-128-2, hsa-mir-1285-1, hsa-mir-1285-2, hsa-mir-129-1, hsa-mir-129-2, hsa-mir-1293, hsa-mir-1296, hsa-mir-1297, hsa-mir-1299, hsa-mir-1301, hsa-mir-1302-1, hsa-mir-1302-2, hsa-mir-1302-3, hsa-mir-1302-4, hsa-mir-1302-5, hsa-mir-1302-6, hsa-mir-1302-7, hsa-mir-1302-8, hsa-mir-1303,
hsa-mir-1305, hsa-mir-130a, hsa-mir-130b, hsa-mir-132, hsa-mir-1322, hsa-mir-1323, hsa-mir-133a-1, hsa-mir-133a-2, hsa-mir-134, hsa-mir-135a-1, hsa-mir-135a-2, hsa-mir-135b, hsa-mir-136, hsa-mir-137, hsa-mir-138-1, hsa-mir-138-2, hsa-mir-139, hsa-mir-140, hsa-mir-141, hsa-mir-142, hsa-mir-143, hsa-mir-144, hsa-mir-145, hsa-mir-146a, hsa-mir-146b,
hsa-mir-147b, hsa-mir-148a, hsa-mir-148b, hsa-mir-149, hsa-mir-150, hsa-mir-151a, hsa-mir-151b, hsa-mir-152, hsa-mir-153-1, hsa-mir-153-2, hsa-mir-154, hsa-mir-155, hsa-mir-15a, hsa-mir-15b, hsa-mir-16-1, hsa-mir-16-2, hsa-mir-17, hsa-mir-181a-1, hsa-mir-181a-2, hsa-mir-181b-1, hsa-mir-181b-2, hsa-mir-181c, hsa-mir-181d, hsa-mir-182, hsa-mir-1827,
hsa-mir-183, hsa-mir-185, hsa-mir-186, hsa-mir-187, hsa-mir-188, hsa-mir-18a, hsa-mir-18b, hsa-mir-1909, hsa-mir-190a, hsa-mir-190b, hsa-mir-191, hsa-mir-1915, hsa-mir-192, hsa-mir-193a, hsa-mir-193b, hsa-mir-194-1, hsa-mir-194-2, hsa-mir-195, hsa-mir-196a-1, hsa-mir-196b, hsa-mir-197, hsa-mir-199a-1, hsa-mir-199a-2, hsa-mir-199b, hsa-mir-19a,
hsa-mir-19b-1, hsa-mir-19b-2, hsa-mir-200a, hsa-mir-200b, hsa-mir-200c, hsa-mir-202, hsa-mir-203a, hsa-mir-204, hsa-mir-205, hsa-mir-208a, hsa-mir-208b, hsa-mir-20a, hsa-mir-20b, hsa-mir-21, hsa-mir-210, hsa-mir-211, hsa-mir-2110, hsa-mir-212, hsa-mir-214, hsa-mir-215, hsa-mir-216a, hsa-mir-216b, hsa-mir-217, hsa-mir-218-1, hsa-mir-218-2,
hsa-mir-219a-1, hsa-mir-22, hsa-mir-221, hsa-mir-222, hsa-mir-223, hsa-mir-224, hsa-mir-2355, hsa-mir-23a, hsa-mir-23b, hsa-mir-24-1, hsa-mir-24-2, hsa-mir-25, hsa-mir-26a-1, hsa-mir-26a-2, hsa-mir-26b, hsa-mir-27a, hsa-mir-27b, hsa-mir-28, hsa-mir-296, hsa-mir-297, hsa-mir-298, hsa-mir-299, hsa-mir-29a, hsa-mir-29b-1, hsa-mir-29b-2,
hsa-mir-29c, hsa-mir-300, hsa-mir-301a, hsa-mir-301b, hsa-mir-302a, hsa-mir-302b, hsa-mir-302c, hsa-mir-302d, hsa-mir-302e, hsa-mir-302f, hsa-mir-30a, hsa-mir-30b, hsa-mir-30c-1, hsa-mir-30c-2, hsa-mir-30d, hsa-mir-30e, hsa-mir-31, hsa-mir-3130-1, hsa-mir-3130-2, hsa-mir-3148, hsa-mir-3151, hsa-mir-3163, hsa-mir-3179-1, hsa-mir-3179-2, hsa-mir-3179-3,
hsa-mir-3186, hsa-mir-32, hsa-mir-320b-1, hsa-mir-320b-2, hsa-mir-320c-1, hsa-mir-320c-2, hsa-mir-320d-1, hsa-mir-320d-2, hsa-mir-320e, hsa-mir-323a, hsa-mir-323b, hsa-mir-324, hsa-mir-328, hsa-mir-329-1, hsa-mir-329-2, hsa-mir-330, hsa-mir-331, hsa-mir-335, hsa-mir-337, hsa-mir-338, hsa-mir-339, hsa-mir-33a, hsa-mir-33b, hsa-mir-340, hsa-mir-342,
hsa-mir-345, hsa-mir-34a, hsa-mir-34b, hsa-mir-34c, hsa-mir-361, hsa-mir-362, hsa-mir-363, hsa-mir-365a, hsa-mir-365b, hsa-mir-367, hsa-mir-369, hsa-mir-370, hsa-mir-371a, hsa-mir-372, hsa-mir-373, hsa-mir-374a, hsa-mir-374b, hsa-mir-375, hsa-mir-376a-1, hsa-mir-376a-2, hsa-mir-376b, hsa-mir-376c, hsa-mir-377, hsa-mir-378a, hsa-mir-378b,
hsa-mir-378c, hsa-mir-378d-1, hsa-mir-378d-2, hsa-mir-378e, hsa-mir-378f, hsa-mir-378g, hsa-mir-378h, hsa-mir-378i, hsa-mir-379, hsa-mir-381, hsa-mir-382, hsa-mir-383, hsa-mir-3940, hsa-mir-409, hsa-mir-410, hsa-mir-411, hsa-mir-421, hsa-mir-423, hsa-mir-424, hsa-mir-425, hsa-mir-4306, hsa-mir-431, hsa-mir-432, hsa-mir-433, hsa-mir-448,
hsa-mir-449b, hsa-mir-449c, hsa-mir-450a-1, hsa-mir-450a-2, hsa-mir-450b, hsa-mir-451a, hsa-mir-451b, hsa-mir-452, hsa-mir-454, hsa-mir-455, hsa-mir-483, hsa-mir-485, hsa-mir-486-1, hsa-mir-487a, hsa-mir-487b, hsa-mir-488, hsa-mir-489, hsa-mir-490, hsa-mir-491, hsa-mir-492, hsa-mir-493, hsa-mir-494, hsa-mir-495, hsa-mir-497, hsa-mir-498,
hsa-mir-499a, hsa-mir-499b, hsa-mir-500a, hsa-mir-500b, hsa-mir-501, hsa-mir-502, hsa-mir-503, hsa-mir-504, hsa-mir-505, hsa-mir-506, hsa-mir-507, hsa-mir-508, hsa-mir-509-1, hsa-mir-509-2, hsa-mir-509-3, hsa-mir-510, hsa-mir-512-1, hsa-mir-512-2, hsa-mir-513a-1, hsa-mir-513a-2, hsa-mir-513b, hsa-mir-513c, hsa-mir-514a-1, hsa-mir-514a-2, hsa-mir-514a-3,
hsa-mir-515-1, hsa-mir-515-2, hsa-mir-516a-1, hsa-mir-516a-2, hsa-mir-516b-1, hsa-mir-516b-2, hsa-mir-517a, hsa-mir-517c, hsa-mir-518a-1, hsa-mir-518a-2, hsa-mir-518b, hsa-mir-518c, hsa-mir-518e, hsa-mir-518f, hsa-mir-519a-1, hsa-mir-519a-2, hsa-mir-519b, hsa-mir-519c, hsa-mir-519d, hsa-mir-519e, hsa-mir-520a, hsa-mir-520b, hsa-mir-520c, hsa-mir-520d, hsa-mir-520e,
hsa-mir-520f, hsa-mir-520g, hsa-mir-521-1, hsa-mir-521-2, hsa-mir-522, hsa-mir-523, hsa-mir-524, hsa-mir-525, hsa-mir-526a-1, hsa-mir-526a-2, hsa-mir-526b, hsa-mir-532, hsa-mir-539, hsa-mir-542, hsa-mir-544a, hsa-mir-544b, hsa-mir-548a-1, hsa-mir-548a-2, hsa-mir-548a-3, hsa-mir-548b, hsa-mir-548c, hsa-mir-548d-1, hsa-mir-548d-2, hsa-mir-550a-1, hsa-mir-550a-2,
hsa-mir-550a-3, hsa-mir-550b-1, hsa-mir-550b-2, hsa-mir-551a, hsa-mir-552, hsa-mir-557, hsa-mir-561, hsa-mir-567, hsa-mir-569, hsa-mir-570, hsa-mir-571, hsa-mir-574, hsa-mir-577, hsa-mir-583, hsa-mir-584, hsa-mir-590, hsa-mir-591, hsa-mir-592, hsa-mir-593, hsa-mir-595, hsa-mir-598, hsa-mir-599, hsa-mir-601, hsa-mir-603, hsa-mir-605,
hsa-mir-608, hsa-mir-610, hsa-mir-612, hsa-mir-615, hsa-mir-616, hsa-mir-617, hsa-mir-621, hsa-mir-622, hsa-mir-624, hsa-mir-625, hsa-mir-628, hsa-mir-629, hsa-mir-630, hsa-mir-632, hsa-mir-633, hsa-mir-638, hsa-mir-640, hsa-mir-642a, hsa-mir-642b, hsa-mir-646, hsa-mir-647, hsa-mir-648, hsa-mir-652, hsa-mir-655, hsa-mir-657,
hsa-mir-659, hsa-mir-660, hsa-mir-661, hsa-mir-663a, hsa-mir-668, hsa-mir-671, hsa-mir-675, hsa-mir-7-1, hsa-mir-7-2, hsa-mir-7-3, hsa-mir-708, hsa-mir-744, hsa-mir-758, hsa-mir-765, hsa-mir-766, hsa-mir-767, hsa-mir-873, hsa-mir-874, hsa-mir-885, hsa-mir-9-1, hsa-mir-9-2, hsa-mir-9-3, hsa-mir-922, hsa-mir-92a-1, hsa-mir-92a-2,
hsa-mir-92b, hsa-mir-93, hsa-mir-933, hsa-mir-938, hsa-mir-941-1, hsa-mir-941-3, hsa-mir-941-4, hsa-mir-942, hsa-mir-95, hsa-mir-96, hsa-mir-98, hsa-mir-99a, hsa-mir-99b
